Organism: Schizosaccharomyces pombe
Source: PomBase single-locus phenotype annotations

Genes whose perturbation gives this phenotype (4):
- pap1 (DNA-binding transcription factor, oxidative stress-responsive Pap1/Caf3): pap1delta (deletion, cell growth assay) PMID:16428309
- gcs1 (glutamate-cysteine ligase Gcs1): gcs1delta (deletion, cell growth assay) PMID:16428309
- prr1 (stress-responsive DNA-binding transcription factor Prr1): prr1::ura4 (disruption, Not assayed or wild type, cell growth assay) PMID:16428309
- sod1 (superoxide dismutase Sod1): sod1delta (deletion, cell growth assay) PMID:16428309

Phenotype: sensitive to 1-chloro-2,4-dinitrobenzene
A phenotype observed in the vegetative growth phase of the life cycle in which cells show increased sensitivity to 1-chloro-2,4-dinitrobenzene (CDNB). Cells stop growing (and may die) at a concentration of 1-chloro-2,4-dinitrobenzene that allows wild type cells to grow.
Identifier: FYPO:0008287
Parent terms: is a increased sensitivity to chemical during vegetative growth
